Organism: Rattus norvegicus
Source: Rat Genome Database, Mammalian Phenotype annotations

Genes whose perturbation gives this phenotype (2):
- Park7 (Parkinsonism associated deglycase): PMID:24969022
- Pink1 (PTEN induced kinase 1): PMID:24969022

Further genes annotated to more specific terms (1):
Grm2

Phenotype: increased dopamine level
greater than the normal amount of dopamine, a catecholamine neurotransmitter and neurohormone that is derived from tyrosine and is the precursor to norepinephrine and epinephrine; it functions as a neurotransmitter in the brain and as a hormone to inhibit the release of prolactin from the anterior lobe of the pituitary
Identifier: MP:0001906
Synonyms: increased dopaminergic levels
Parent terms: is a abnormal dopamine level
Child terms with annotated genes: increased nervous system dopamine level (1)
